GO term: purinergic nucleotide receptor activity
Species: Macaca mulatta
Database: Gene Ontology annotations
Description: Combining with a purine nucleotide and transmitting the signal from one side of the membrane to the other to initiate a change in cell activity.
Identifier: GO:0001614
Synonyms: purinoceptor; purinoreceptor
Parent terms: is a nucleotide receptor activity
Child terms with annotated genes: G protein-coupled purinergic nucleotide receptor activity (13)
Aspect: molecular function
Evidence codes: IEA electronic annotation

Genes annotated directly: enables, IEA (8):
- LOC702712 (hydroxycarboxylic acid receptor 2)
- P2RX1 (purinergic receptor P2X 1)
- P2RX2 (purinergic receptor P2X 2)
- P2RX3 (purinergic receptor P2X 3)
- P2RX4 (purinergic receptor P2X 4)
- P2RX5 (purinergic receptor P2X 5)
- P2RX6 (purinergic receptor P2X 6)
- P2RX7 (purinergic receptor P2X 7)

Further genes annotated to more specific terms (13):
- GPR171 (G protein-coupled receptor 171)
- GPR34 (G protein-coupled receptor 34)
- GPR87 (G protein-coupled receptor 87)
- P2RY1 (purinergic receptor P2Y1)
- P2RY12 (purinergic receptor P2Y12)
- P2RY13 (purinergic receptor P2Y13)
- P2RY14 (purinergic receptor P2Y14)
- P2RY2 (purinergic receptor P2Y2)
- P2RY4 (pyrimidinergic receptor P2Y4)
- P2RY6 (pyrimidinergic receptor P2Y6)
- P2RY8 (P2Y receptor family member 8)
- PPAN (peter pan homolog)
- PTAFR (platelet activating factor receptor)
